Transcription factor: ZFP37 (ZFP37 zinc finger protein)
Species: Homo sapiens
Database: ChEA3 tissue library, ovary
Content: genes co-expressed with the factor in samples of this tissue

Co-expressed genes (300):
LRRC19, AC091493.1, SLC25A52, RP1-145M24.1, B3GAT2, RP11-252O18.3, TERF1P1, ANGEL2, FSD2, CCDC30, BRAFP1, RPL31P7, HAUS6P1, TYW3, DUTP2, ERLEC1P1, MTA3, OR4A14P, PLAA, HORMAD1, TTC1, AC126544.4, RPS3AP46, RAB41, FBXO22,
DR1, RPL21P129, SEL1L2, RMI1, ARL6IP6, BNIP3P29, LSMEM1, CTAGE11P, RP11-365D23.4, CTD-2083E4.5, PLEKHA4, MTND2P40, MPHOSPH8, DORIP1, OR7E117P, PFN1P2, HNRNPDP1, IL33R, AGGF1P3, COX6CP8, RPL31P58, TLK1P1, FAM133CP, AC006328.1, AC012005.2,
THAP12P2, RP11-257I8.1, MTCO3P17, ZNF285, AL121657.4, CDCA3, RPL5P18, POGLUT2P1, AC138517.6, RP11-332O19.2, RP11-1217F2.9, AC139103.1, ERMN, RP11-204E4.4, RP11-42O15.2, KDM3A, CTA-415G2.2, RP5-1132H15.3, RP11-5A11.2, MTND1P34, ZFP30, GMEB1, GTF2IRD1P1, HIGD1C, RP11-310H4.6,
POLR3C, RP11-18B3.3, RP3-415N12.1, ZNF736P8Y, NPM1P28, CCDC13, HNRNPA1P73, RP11-2G17.1, FARSBP1, CNOT6LP1, BTBD10P2, AC005776.1, RP11-22B10.3, AP000866.1, RP11-478B9.3, SETP11, PPATP1, RP13-93L13.1, RPL12P14, CYP3A7-CYP3A51P, RP6-24A23.6, IL6STP1, RP11-107K17.2, HNRNPA1P12, ZNF849P,
AC092106.1, CTAGE16P, RP11-481A20.10, ZNF391, ETF1P1, KRABD2, SWT1, FAM124B, STMN4, LGI2, RPL21P32, AC023128.2, RP11-673D15.8, KIAA1143, RP11-317B7.2, SETP22, RP11-302F12.2, HNRNPA1P11, CPLANE1, NANOGP1, MTCO1P22, TBC1D12, THAP12P3, GPR171, AC006427.2,
ETV3L, SLC9A7, GPX1P2, RP11-744D14.1, AC009963.6, SHISA9, APOBEC3G, KIF5B, CBX3P5, FER1L5, HNRNPA1P36, RP11-47I22.4, KRTAP4-1, HNRNPCP8, TAS2R19, SEPTIN14P12, RP11-102M11.1, RHOXF2B, CPQ, HNRNPKP3, RP3-405J10.5, SCG3, FBXL2, NMD3P1, AP002962.1,
RAB39A, AC004019.10, SPP2, ZNF507, AC007326.9, ZNF233, RP11-359H18.2, RP11-382H24.2, DCAF13P3, RPL12P4, AC105402.2, OPRD1, WDR41, C9orf152, CUL4AP1, AC005251.3, NDE1, GSX2, HNRNPA1P37, RP11-484D2.3, MTND5P28, HNRNPA1P13, RP11-365O16.5, HSPA8P18, RP11-1074O12.1,
AC124914.3, RPS10P3, UBTFL9, ZNF44, RPS15AP10, RP4-714D9.4, SETP21, UBE2Q2P10, NF1P12, CASP8AP2, PRELID2, RABGGTB, SLC24A2, RP11-474L11.5, ZCCHC10, TBR1, DMXL2, SETSIP, ARL11, RP11-446E9.1, RHOXF2, RP11-193I22.2, AC110615.1, SPATA6L, MTND4P13,
FAM184A, TPH2, N4BP2, BCAP31P1, FAM86EP, TSNAX-DISC1, AC079248.1, E2F6P4, SETP3, RP11-561N12.2, PNN, IKZF3, SETP20, EVC2, DFFBP1, DGCR5, USP46, ZNF37A, RP11-266K4.1, RPL17P26, RP11-535M15.2, RPL21P127, KRT8P9, FZD4, SETP14,
NTSR2, RPS3AP39, FRG2C, DYNLT2, LDHBP2, TAS2R63P, RP11-9D8.1, NEDD4, ZNF559-ZNF177, FAM90A22, IMMP1LP1, RPS3AP33, HSPE1P10, NDUFB5P1, AC006116.22, FMO8P, HSP90AB7P, RP11-927P21.5, NEXN, BAZ2B, SYT14P1, RP11-420H19.2, RP3-366N23.4, ATP1B4, CDK20,
MTX2, PTMAP6, RPS13P2, RP11-795H16.2, RP11-185N2.1, RP11-457K10.2, VSX2, SRD5A1, ZNF85, RP11-729L2.2, RMDN2, SDCBPP1, RP11-616M17.1, RPL5P17, TRBV5-2, CDC73, ZRSR2P1, HSPA8P9, MTND1P29, JADE2, MED6, HNRNPA1P43, ST13P20, TMEM178A, IPO8P1,
RPL22P11, CCDC144BP, RPL17P20, CTD-2012J19.1, NMNAT1P5, ZNF181, RBM44, HMGB3P27, RBM45, CTAGE9, RP11-567M21.3, VN1R81P, RP11-687F6.4, MTND4LP5, NDUFB9P2, RPS4XP13, WDR70, LILRA5, PARP15, TRBVA, PCDHGB6, CTD-2593A12.4, RP11-56B16.2, RP3-437C15.1, RAP2C
